Organism: Homo sapiens
Source: miEAA, NPInter mature

microRNAs (5):
- hsa-miR-140-3p
- hsa-miR-324-3p
- hsa-miR-330-3p
- hsa-miR-668-3p
- hsa-miR-6835-3p

microRNA set: SPRY1
